Organism: Mus musculus
Source: CellMarker 2.0
Tissue: Lung
Condition: normal

Marker genes (3):
- Lepr (leptin receptor): experiment (PMID 33692365)
- Eng (endoglin): experiment (PMID 33692365)
- Cd44 (CD44 antigen): experiment (PMID 33692365)

Cell type: Mesenchymal stromal cell, Lung
Cell Ontology: CL:2000061
Papers: Single cell transcriptomic analysis of murine lung development on hyperoxia-induced damage. Nature communications 2021 (PMID 33692365)
